# Uv-Sensitive Syndrome

Organism: Homo sapiens
Source: Harmonizome dataset DisGeNET Gene-Disease Associations
Set type: disease
Association: gene-disease associations curated from genetic association studies
Measurement: genetic association by data aggregation from genome-wide association and other genetic association studies

Genes (15):
AFP, CSH1, CSH2, DHFR, ERCC2, ERCC3, ERCC5, ERCC6, ERCC8, HSPA9, NEFM, NR1H2, TP53, USP7, UVSSA

Link: https://www.disgenet.org/browser/0/1/0/C1833561
